# alcohol dehydrogenase (NAD+) activity

Organism: Xenopus laevis
Source: Gene Ontology annotations
Aspect: molecular function
Evidence codes: IEA electronic annotation

Catalysis of the reaction: an alcohol + NAD+ = an aldehyde or ketone + NADH + H+.

Genes annotated directly (3):
- adh5.L (alcohol dehydrogenase 5 (class III), chi polypeptide L homeolog): enables, IEA
- adh7.S (alcohol dehydrogenase 7 (class IV), mu or sigma polypeptide S homeolog): enables, IEA
- adhfe1.S (alcohol dehydrogenase, iron containing 1 S homeolog): enables, IEA

Further genes annotated to more specific terms (2):
rdh7.L sdr16c5.L

Identifier: GO:0004022
Synonyms: aldo-keto reductase (NAD) activity
Parent terms: is a alcohol dehydrogenase [NAD(P)+] activity
Child terms with annotated genes: all-trans-retinol dehydrogenase (NAD+) activity (2)
